Organism: Drosophila melanogaster
Source: FlyBase phenotype annotations (phenotypic class, or the anatomical structure affected)

Genes whose perturbation gives this phenotype (1):
- Taldo (Transaldolase): tal<pri-1> (embryonic stage) PMID:38335295

Phenotype: cuticulin layer
Outermost layer of the cuticle consisting of proteins and waxes which functions as an impermeability barrier. It overlies the epicuticle.
Identifier: FBbt:00004971
Synonyms: envelope
Parent terms: is a cuticle layer
